# regulation of calcium ion-dependent exocytosis (GO:0017158)

Organism: Homo sapiens
Source: miEAA, GO Annotations indirect mature

microRNAs (318):
hsa-let-7a-5p hsa-let-7b-3p hsa-let-7b-5p hsa-let-7c-5p hsa-let-7d-5p hsa-let-7e-5p hsa-let-7f-5p hsa-let-7g-5p hsa-let-7i-5p hsa-miR-100-3p hsa-miR-106a-5p hsa-miR-106b-5p hsa-miR-10b-5p hsa-miR-1207-5p hsa-miR-1226-3p hsa-miR-124-5p hsa-miR-1249-5p hsa-miR-1252-5p hsa-miR-1253 hsa-miR-125b-2-3p hsa-miR-1266-3p hsa-miR-127-5p hsa-miR-1273h-5p hsa-miR-1288-5p hsa-miR-1304-5p
hsa-miR-130b-5p hsa-miR-1321 hsa-miR-134-3p hsa-miR-139-3p hsa-miR-139-5p hsa-miR-142-3p hsa-miR-143-3p hsa-miR-143-5p hsa-miR-146a-5p hsa-miR-155-3p hsa-miR-16-5p hsa-miR-1827 hsa-miR-185-5p hsa-miR-1911-3p hsa-miR-196a-5p hsa-miR-202-3p hsa-miR-204-5p hsa-miR-205-3p hsa-miR-211-5p hsa-miR-218-5p hsa-miR-219b-3p hsa-miR-2355-5p hsa-miR-2467-5p hsa-miR-25-5p hsa-miR-26a-1-3p
hsa-miR-26a-2-3p hsa-miR-26b-5p hsa-miR-296-5p hsa-miR-297 hsa-miR-302f hsa-miR-3065-5p hsa-miR-3074-5p hsa-miR-30a-3p hsa-miR-30b-3p hsa-miR-30d-3p hsa-miR-30e-3p hsa-miR-3129-3p hsa-miR-3130-3p hsa-miR-3144-5p hsa-miR-3150b-3p hsa-miR-3153 hsa-miR-3154 hsa-miR-3170 hsa-miR-3171 hsa-miR-3177-5p hsa-miR-3179 hsa-miR-3187-3p hsa-miR-3188 hsa-miR-3190-5p hsa-miR-3192-5p
hsa-miR-3202 hsa-miR-329-3p hsa-miR-335-5p hsa-miR-342-3p hsa-miR-34a-5p hsa-miR-34b-3p hsa-miR-3614-5p hsa-miR-3616-5p hsa-miR-362-3p hsa-miR-3649 hsa-miR-3650 hsa-miR-3675-3p hsa-miR-3680-5p hsa-miR-3685 hsa-miR-3689a-3p hsa-miR-3689b-3p hsa-miR-3689c hsa-miR-375-3p hsa-miR-377-3p hsa-miR-382-5p hsa-miR-3911 hsa-miR-3915 hsa-miR-3919 hsa-miR-3926 hsa-miR-3928-3p
hsa-miR-3928-5p hsa-miR-3929 hsa-miR-3941 hsa-miR-3942-3p hsa-miR-3975 hsa-miR-421 hsa-miR-423-3p hsa-miR-4258 hsa-miR-4270 hsa-miR-4272 hsa-miR-4277 hsa-miR-4306 hsa-miR-4307 hsa-miR-4311 hsa-miR-4328 hsa-miR-4329 hsa-miR-4434 hsa-miR-4435 hsa-miR-4436b-3p hsa-miR-4441 hsa-miR-4446-5p hsa-miR-4455 hsa-miR-4458 hsa-miR-4476 hsa-miR-4478
hsa-miR-4481 hsa-miR-4487 hsa-miR-449b-3p hsa-miR-4500 hsa-miR-4510 hsa-miR-4514 hsa-miR-4516 hsa-miR-4524a-3p hsa-miR-4524b-3p hsa-miR-4525 hsa-miR-455-3p hsa-miR-4632-5p hsa-miR-4643 hsa-miR-4644 hsa-miR-4649-3p hsa-miR-4655-5p hsa-miR-4659a-3p hsa-miR-4659b-3p hsa-miR-466 hsa-miR-4666a-5p hsa-miR-4672 hsa-miR-4678 hsa-miR-4684-5p hsa-miR-4688 hsa-miR-4691-3p
hsa-miR-4692 hsa-miR-4693-3p hsa-miR-4695-5p hsa-miR-4699-3p hsa-miR-4701-5p hsa-miR-4704-3p hsa-miR-4707-3p hsa-miR-4707-5p hsa-miR-4711-3p hsa-miR-4719 hsa-miR-4722-5p hsa-miR-4733-3p hsa-miR-4739 hsa-miR-4742-5p hsa-miR-4745-5p hsa-miR-4755-5p hsa-miR-4756-3p hsa-miR-4756-5p hsa-miR-4760-3p hsa-miR-4763-3p hsa-miR-4768-3p hsa-miR-4770 hsa-miR-4775 hsa-miR-4784 hsa-miR-4786-3p
hsa-miR-4789-3p hsa-miR-4793-3p hsa-miR-4795-5p hsa-miR-4796-3p hsa-miR-4798-3p hsa-miR-4798-5p hsa-miR-483-5p hsa-miR-485-5p hsa-miR-490-3p hsa-miR-492 hsa-miR-493-5p hsa-miR-5003-3p hsa-miR-5006-3p hsa-miR-500a-3p hsa-miR-5010-5p hsa-miR-505-3p hsa-miR-5100 hsa-miR-511-3p hsa-miR-513b-5p hsa-miR-5192 hsa-miR-5197-3p hsa-miR-520g-3p hsa-miR-520h hsa-miR-544a hsa-miR-544b
hsa-miR-545-5p hsa-miR-548ac hsa-miR-548ae-3p hsa-miR-548ah-3p hsa-miR-548aj-3p hsa-miR-548am-3p hsa-miR-548aq-3p hsa-miR-548bb-3p hsa-miR-548d-3p hsa-miR-548h-3p hsa-miR-548j-3p hsa-miR-548m hsa-miR-548s hsa-miR-548x-3p hsa-miR-548z hsa-miR-5572 hsa-miR-5583-5p hsa-miR-5587-3p hsa-miR-567 hsa-miR-5683 hsa-miR-5690 hsa-miR-5703 hsa-miR-573 hsa-miR-574-5p hsa-miR-583
hsa-miR-584-3p hsa-miR-588 hsa-miR-603 hsa-miR-606 hsa-miR-6088 hsa-miR-609 hsa-miR-6127 hsa-miR-6129 hsa-miR-6130 hsa-miR-6133 hsa-miR-614 hsa-miR-615-5p hsa-miR-623 hsa-miR-627-3p hsa-miR-634 hsa-miR-6499-3p hsa-miR-6500-3p hsa-miR-651-3p hsa-miR-6516-5p hsa-miR-658 hsa-miR-665 hsa-miR-6721-5p hsa-miR-6731-3p hsa-miR-6731-5p hsa-miR-6733-5p
hsa-miR-6735-5p hsa-miR-6737-5p hsa-miR-6739-5p hsa-miR-6743-3p hsa-miR-6743-5p hsa-miR-6746-5p hsa-miR-6748-5p hsa-miR-6754-5p hsa-miR-6759-5p hsa-miR-6760-5p hsa-miR-6763-3p hsa-miR-6765-5p hsa-miR-6770-5p hsa-miR-6771-5p hsa-miR-6772-5p hsa-miR-6778-3p hsa-miR-6779-5p hsa-miR-6780a-5p hsa-miR-6793-3p hsa-miR-6793-5p hsa-miR-6795-3p hsa-miR-6795-5p hsa-miR-6797-5p hsa-miR-6798-5p hsa-miR-6804-3p
hsa-miR-6804-5p hsa-miR-6806-3p hsa-miR-6808-5p hsa-miR-6812-5p hsa-miR-6819-5p hsa-miR-6825-5p hsa-miR-6826-3p hsa-miR-6832-3p hsa-miR-6840-3p hsa-miR-6841-3p hsa-miR-6849-3p hsa-miR-6855-5p hsa-miR-6856-3p hsa-miR-6867-5p hsa-miR-6873-5p hsa-miR-6875-3p hsa-miR-6876-5p hsa-miR-6878-5p hsa-miR-6879-5p hsa-miR-6884-5p hsa-miR-6887-3p hsa-miR-6887-5p hsa-miR-6893-5p hsa-miR-7106-5p hsa-miR-7109-5p
hsa-miR-711 hsa-miR-7152-5p hsa-miR-7159-5p hsa-miR-7160-3p hsa-miR-7160-5p hsa-miR-7162-3p hsa-miR-765 hsa-miR-7704 hsa-miR-7843-5p hsa-miR-7847-3p hsa-miR-7851-3p hsa-miR-8064 hsa-miR-8085 hsa-miR-8485 hsa-miR-874-5p hsa-miR-940 hsa-miR-95-5p hsa-miR-98-5p
